Gene set: Human betaherpesvirus 6B glycoprotein (gene: U85)
Species: Homo sapiens
Database: Enrichr library Virus-Host PPI P-HIPSTer 2020
Set type: human proteins that interact, or are predicted to interact, with a virus or viral protein
Resource: http://phipster.org/

Genes (383):
CDK2 ARRB2 VSIG10 CTLA4 UBB LILRB5 TMIGD1 A8MT79 CXADR MSN CEACAM18 VSIG2 VCP KIR2DS1 ILDR1 RRAS2 SUMO1 ULBP2 DAAM1 STMN4 RAB9B NCR3LG1 ITGB1 TRGV3 HLA-G
SIGLEC6 LMO2 SLAMF7 RAD23B LILRA5 ERN1 SIGLEC9 ALPK2 SMAD3 VTCN1 JAM2 HLA-DOB LTA NRG1 ITGA4 BCAN HLA-DQB2 KAZALD1 CD3E BACE2 ICAM1 STAT3 HSPA5 IGSF5 KIR2DL1
MPZ NECTIN3 KIR3DL2 CRLF2 PTCRA VSIG1 SLAMF9 CD1C BRCA1 IL6ST APP KIR2DS2 YWHAZ VSTM1 KIR3DS1 EP300 KIR2DS4 HMCN1 VPREB3 IGSF6 ADRB2 TAP2 KIR2DL3 BTNL10P TIGIT
HLA-DRB4 SIGLEC8 CHL1 ERBB2 NCR2 BCAM BAG3 THY1 VSIG4 FCGR1BP UBC BTN3A2 SPACA5 RBBP4 WFIKKN1 LILRA2 AZGP1 IGSF9B CD200R1L PLXNA3 DIRAS3 HEPACAM YWHAQ BTN2A2 IGSF1
HAPLN2 AMY2B GRB2 IL18RAP SNED1 VSTM2B ULBP3 SIRPA MPZL2 CBX5 TREML2 MOG ADGRA3 LILRB4 IL1RAPL1 EPHA4 HLA-DOA BTNL9 BTN3A1 TNFRSF10B TP53 NEDD8 SCN2B SIGLECL1 UBTD2
LYZL4 STAT1 IZUMO1 VCAM1 PILRA CEACAM1 CD8B IQUB HRAS LSAMP VSIG8 UHRF2 SMN1 CLMP UBQLN3 LRRN4CL CEACAM21 CEACAM4 ARF6 ULBP1 MYOM3 IL10RB YWHAG ERMAP VSTM5
CD83 EPHA7 CADM4 HLA-A IL2RA ESR1 MYBPHL PSG7 ESAM DTX3 IL18BP SIRPB2 CD200R1 RAP2C HAVCR1 ARHGEF4 NRCAM MXRA8 IL20RA DSCAML1 VARS1 NCAM2 KIR2DL2 BTNL8 SIRPD
TAPBPL RAP1A CBX3 PSG5 HLA-B CD79B TRDC MICA RIMBP3 CNTN2 CD226 DSCAM NRG2 CD300LD YWHAB LILRB2 LYZ EPOR SRPK2 HLA-H TRBV12-3 REM1 HHLA2 APC PTPRC
KALRN TMIGD2 RAB44 FMNL1 TARM1 SCN3B SCN1B SIRPG TREM2 CD4 LY6G6F CSNK2A1 TRBC1 CDC42 RAB6B HAPLN4 SPACA3 IGSF3 MPZL1 ISG15 TRA F3 VEGFA FLNB CCL2
ICOS SLAMF8 TRIM28 HSP90AB1 RRAS LAIR1 ATP1B1 HLA-F UBQLN4 ERAS HLA-C PSG4 CADM3 BTN1A1 UBQLN1 ALPK3 VSTM2L VWF PILRB LYZL2 CD300C RAP1B FCGRT TRGC2 TTN
PFAS CNTN6 NCR1 HLA-DRA IGSF9 HAPLN1 FGFRL1 SFN NECTIN4 FLT4 TRGC1 CD8A CEACAM19 SLAMF6 HMCN2 AMY2A CD79A UNC5C ITGB5 RRAD Q6P2N6 CD300A NPTN NPM1 DYSF
SIRPB1 INSRR AMY1A JAM3 FCMR TIMD4 PSG8 CADM2 HSPA4 CTNNB1 RAB5A SIGLEC11 MYBPC2 CD80 CCL11 PTPRB PSG11 TRB IL1R2 LILRB1 GP6 CD300LG IGSF8 NCAN SQSTM1
MGMT YWHAE IGSF21 PSG2 TARS1 HLA-DQB1 IGFBP7 PSMD4 CD7 LAIR2 FCRLA UNC5A MYOM1 NEXN B2M CD300E PDCD1 PDGFRL FGFR1 LYZL1 CD200 PAN2 PRNP KIR2DS5 BTRC
TREML4 PALLD REM2 ROR2 RAET1L EVL UBL4B SUMO2 UHRF1 CD244 MRAS IGF1R EGFR CEACAM16 KIR2DL5B NECTIN1 ELAVL1 KRAS CSF1R CCL8 FASLG HLA-DRB3 DIAPH1 KIR3DL1 PDE4D
GSK3B IGSF11 LILRA3 SIGLEC1 MYLK CRTAM SRC HSPG2 ICAM2 FGFR4 UBD MUSK MPZL3 YWHAH VCPIP1 ERBB3 RAET1G SDK1 ICOSLG RPS27A HLA-DRB1 EZR VSTM4 KIR2DL5A HLA-DMA
RAPH1 TRBC2 SIGLEC15 PTPRF FN1 FCAMR GPA33 SCN4B
